Gene set: Simpson-Golabi-Behmel syndrome
Species: Homo sapiens
Database: Enrichr library Rare Diseases GeneRIF Gene Lists
Set type: genes associated with a disease
Resource: https://www.ncbi.nlm.nih.gov/gene/about-generif

Genes (41):
- G0S2 (G0/G1 switch 2)
- TNF (tumor necrosis factor)
- OFD1 (OFD1 centriole and centriolar satellite protein)
- CCR2 (C-C motif chemokine receptor 2)
- DPP4 (dipeptidyl peptidase 4)
- ESR2 (estrogen receptor 2)
- UCP1 (uncoupling protein 1)
- MAOA (monoamine oxidase A)
- LEP (leptin)
- OSBPL8 (oxysterol binding protein like 8)
- GPC6 (glypican 6)
- COLGALT1 (collagen beta(1-O)galactosyltransferase 1)
- SLC16A7 (solute carrier family 16 member 7)
- SIRT1 (sirtuin 1)
- APLN (apelin)
- OSBPL11 (oxysterol binding protein like 11)
- CTNNB1 (catenin beta 1)
- PIGA (phosphatidylinositol glycan anchor biosynthesis class A)
- PTH (parathyroid hormone)
- IRAK1 (interleukin 1 receptor associated kinase 1)
- LCA5 (lebercilin LCA5)
- ADIPOQ (adiponectin, C1Q and collagen domain containing)
- BCL2 (BCL2 apoptosis regulator)
- TENM2 (teneurin transmembrane protein 2)
- CPXM1 (carboxypeptidase X, M14 family member 1)
- HSD11B1 (hydroxysteroid 11-beta dehydrogenase 1)
- TNFSF10 (TNF superfamily member 10)
- SLC16A1 (solute carrier family 16 member 1)
- FABP4 (fatty acid binding protein 4)
- AOC3 (amine oxidase copper containing 3)
- FTO (FTO alpha-ketoglutarate dependent dioxygenase)
- FGF2 (fibroblast growth factor 2)
- TRAF6 (TNF receptor associated factor 6)
- MSTN (myostatin)
- BAMBI (BMP and activin membrane bound inhibitor)
- AZGP1 (alpha-2-glycoprotein 1, zinc-binding)
- MIR146A (microRNA 146a)
- MFAP5 (microfibril associated protein 5)
- GPC3 (glypican 3)
- NAMPT (nicotinamide phosphoribosyltransferase)
- SLC16A4 (solute carrier family 16 member 4)
